Disease: Smoker's lung
Species: Homo sapiens
Database: DisGeNET, all sources
UMLS: C0850741
Class: Disease or Syndrome

Score below 0.1, mostly text-mined (10):
EGFR, CYP1A1, GSTM1, TP53, AHR, ALK, CYP2D6, E2F1, MET, CD276
